regulation of hormone secretion
Xenopus laevis, Gene Ontology annotations

Any process that modulates the frequency, rate or extent of the regulated release of a hormone from a cell.

Identifier: GO:0046883
Parent terms: is a regulation of cell communication; is a regulation of hormone levels; is a regulation of signaling; is a regulation of secretion by cell
Regulates: regulates hormone secretion
Child terms with annotated genes: positive regulation of hormone secretion (4); negative regulation of hormone secretion (1); regulation of peptide hormone secretion (9); regulation of steroid hormone secretion (1)
Aspect: biological process
Evidence codes: IEA electronic annotation; ISS sequence or structural similarity

Genes annotated directly (3):
- htr1a.S (5-hydroxytryptamine (serotonin) receptor 1A, G protein-coupled S homeolog): acts upstream of or within, IEA
- scg5.L (secretogranin V L homeolog): acts upstream of or within, ISS
- htr1a.L (5-hydroxytryptamine (serotonin) receptor 1A, G protein-coupled L homeolog): acts upstream of or within, IEA

Further genes annotated to more specific terms (9):
- adcy8.L (adenylate cyclase 8 (brain) L homeolog)
- adcy8.S (adenylate cyclase 8 (brain) S homeolog)
- crhr1.2.S (corticotropin releasing hormone receptor 1, gene 2 S homeolog)
- foxo1.L (forkhead box O1 L homeolog)
- gck.L (glucokinase (hexokinase 4) L homeolog)
- gip.L (gastric inhibitory polypeptide L homeolog)
- gip.S (gastric inhibitory polypeptide S homeolog)
- syt7.L (synaptotagmin 7 L homeolog)
- tfap2b.L (transcription factor AP-2 beta L homeolog)
